Organism: Homo sapiens
Source: miEAA, NPInter mature

microRNAs (54):
- hsa-miR-103a-2-5p
- hsa-miR-107
- hsa-miR-1228-3p
- hsa-miR-1269a
- hsa-miR-128-3p
- hsa-miR-140-3p
- hsa-miR-1537-3p
- hsa-miR-15a-3p
- hsa-miR-15b-3p
- hsa-miR-16-1-3p
- hsa-miR-181d-5p
- hsa-miR-1910-5p
- hsa-miR-195-3p
- hsa-miR-203a-3p
- hsa-miR-2117
- hsa-miR-216a-3p
- hsa-miR-30a-3p
- hsa-miR-30b-3p
- hsa-miR-30c-1-3p
- hsa-miR-30d-3p
- hsa-miR-30e-3p
- hsa-miR-3122
- hsa-miR-3130-3p
- hsa-miR-3147
- hsa-miR-3169
- hsa-miR-3171
- hsa-miR-3199
- hsa-miR-365a-3p
- hsa-miR-3681-3p
- hsa-miR-382-3p
- hsa-miR-424-3p
- hsa-miR-425-3p
- hsa-miR-4259
- hsa-miR-4284
- hsa-miR-450b-3p
- hsa-miR-497-3p
- hsa-miR-500a-3p
- hsa-miR-508-3p
- hsa-miR-513a-3p
- hsa-miR-514a-3p
- hsa-miR-514b-3p
- hsa-miR-515-3p
- hsa-miR-519c-3p
- hsa-miR-519e-3p
- hsa-miR-542-3p
- hsa-miR-551a
- hsa-miR-551b-3p
- hsa-miR-561-3p
- hsa-miR-571
- hsa-miR-628-3p
- hsa-miR-664a-3p
- hsa-miR-6838-5p
- hsa-miR-769-3p
- hsa-miR-92a-1-5p

microRNA set: EIF2B1
